# positive regulation of aggrephagy

Organism: Macaca mulatta
Source: Gene Ontology annotations
Aspect: biological process
Evidence codes: IEA electronic annotation

Any process that activates or increases the frequency, rate or extent of aggrephagy.

Genes annotated directly: involved in, IEA (5):
- ZDHHC19 (zinc finger DHHC-type palmitoyltransferase 19)
- BAG3 (BAG cochaperone 3)
- HTT (huntingtin)
- KAT5 (lysine acetyltransferase 5)
- HSPB8 (heat shock protein family B (small) member 8)

Identifier: GO:1905337
Synonyms: up regulation of aggrephagy; up-regulation of aggrephagy; upregulation of aggrephagy
Parent terms: is a positive regulation of macroautophagy; is a regulation of aggrephagy
Regulates: positively regulates aggrephagy
